Organism: Caenorhabditis elegans
Source: WormEnrichr library GO Biological Process AutoRIF Predicted zscore
Set type: genes predicted for the term from their co-expression with genes already linked to it

Genes (200):
aat-3, afd-1, agr-1, ags-3, alg-1, alr-1, ark-1, arrd-4, atf-6, B0198.3, baz-2, bed-2, bet-1, bet-2, bug-1, C05E11.3, C06B8.7, C16H3.3, C17H11.6, C34F6.9, C35E7.4, C52B9.8, cam-1, cbp-1, ccep-290,
cdc-14, cdc-25.2, cdh-3, cdh-9, ced-11, ceh-20, ceh-27, ceh-58, ceh-6, cfz-2, chd-3, chd-7, chts-1, cls-3, cnt-2, coh-1, crb-1, csk-1, daf-1, daf-19, daf-3, ddr-1, ddr-2, dgn-1, din-1,
dip-2, dlg-1, dpy-21, dpy-22, dpy-27, dsh-1, ebax-1, efn-4, egl-27, egl-30, egl-46, elt-6, epc-1, epn-1, eya-1, F07C6.4, F11D5.1, F14B4.1, F20C5.6, F26F12.3, F31A3.5, F33G12.6, F39C12.1, F46H5.4, F47G4.4,
F52G3.1, F53B3.5, F57A8.1, F57G12.1, flcn-1, fmi-1, fmil-1, ftt-2, gap-2, gei-4, gei-8, goa-1, gogo-1, gpb-1, grdn-1, grk-1, hbl-1, hmp-1, hmr-1, hpk-1, hst-3.2, igcm-3, jac-1, jmjd-2, jmjd-3.1,
K01A2.3, K09F5.6, K10C3.4, kal-1, ldb-1, let-19, let-526, lgl-1, lin-17, lin-59, lin-66, lrch-1, lron-11, M02E1.1, mab-20, madd-2, magi-1, mbk-2, mec-8, mel-11, mig-10, mig-15, mig-38, miz-1, myrf-2,
nab-1, ncam-1, ncx-3, nhl-3, nhr-46, nlr-1, nsy-1, osg-1, pac-1, pbrm-1, pha-4, pis-1, pkn-1, plx-2, pqn-15, pqn-41, pqn-65, pqn-80, pros-1, ptp-1, ptp-3, ptrn-1, R02D5.1, R04E5.8, rgs-1,
rhgf-2, rig-1, sam-10, sax-3, scd-1, scpl-3, sdn-1, set-16, set-19, set-20, sma-9, smp-1, snx-27, sor-1, spat-3, spc-1, sup-26, sup-37, swan-2, syd-1, syd-2, syd-9, syg-2, T09B4.5, T26C12.3,
tbx-2, ten-1, tlp-1, toca-1, tol-1, tres-1, ttx-1, ttyh-1, unc-34, unc-70, unc-73, unc-84, vab-1, vab-15, vab-3, W03G11.4, W06H8.6, wnk-1, Y43F8C.3, Y64G10A.7, Y67D8C.9, zag-1, zfp-1, ZK287.1, ztf-6

Set: regulation of Ras protein signal transduction (GO:0046578)
